RPL19 (Homo sapiens): relations recorded in curated interaction databases (part 1 of 2)

RPL19 interacts with AAR2 (BioGRID) [PMID 28515276]; AATF (BioGRID) [PMID 33961781]; ABCE1 (BioGRID) [PMID 35271311]; ABT1 (BioGRID) [PMID 33961781]; ACE2 (BioGRID) [PMID 36057605]; ACTC1 (BioGRID) [PMID 30890647]; ADARB1 (BioGRID) [PMID 33961781]; AGO1 (IntAct) [PMID 17932509]; ANLN (BioGRID) [PMID 31586073]; APOBEC3F (BioGRID) [PMID 33961781]; ARIH2 (BioGRID) [PMID 31253590]; ARNT (BioGRID) [PMID 27684187]; ARRB2 (IntAct/BioGRID) [PMID 17620599]; ATG13 (BioGRID) [PMID 35271311]; ATG4B (BioGRID) [PMID 35271311]; ATXN1 (IntAct) [PMID 32814053]; ATXN2 (BioGRID) [PMID 35271311]; AURKB (BioGRID) [PMID 31586073]; BAG1 (BioGRID) [PMID 34428256]; BAP1 (BioGRID) [PMID 35446349]; BCCIP (BioGRID) [PMID 35271311]; BHLHA15 (BioGRID) [PMID 33961781]; BIRC3 (BioGRID) [PMID 30948266]; BLM (BioGRID) [PMID 33961781]; BMI1 (IntAct) [PMID 34316702].
RPL19 interacts with BMP4 (BioGRID) [PMID 27684187]; BMS1 (BioGRID) [PMID 33961781]; BRD4 (BioGRID) [PMID 31239290]; BTF3 (BioGRID) [PMID 33644029]; BTRC (BioGRID) [PMID 36199071]; BUD13 (BioGRID) [PMID 33961781]; C11orf98 (BioGRID) [PMID 35271311]; C7orf50 (BioGRID) [PMID 33961781]; CAND1 (IntAct/BioGRID) [PMID 21145461]; CAPRIN1 (BioGRID) [PMID 35271311]; CAPZB (BioGRID) [PMID 35271311]; CCAT1 (BioGRID) [PMID 34431227]; CCDC124 (BioGRID) [PMID 35271311]; CCDC137 (BioGRID) [PMID 33961781]; CCDC140 (BioGRID) [PMID 33961781]; CCNF (BioGRID) [PMID 33729478, 36114006]; CDK2 (BioGRID) [PMID 21319273]; CDK7 (BioGRID) [PMID 36042349]; CEBPZ (BioGRID) [PMID 33961781]; CENPQ (BioGRID) [PMID 35271311]; CEP250 (BioGRID) [PMID 23443559]; CFTR (IntAct) [PMID 29924966, 36012204]; CHD3 (BioGRID) [PMID 28977666]; CHD4 (BioGRID) [PMID 28977666]; CHERP (BioGRID) [PMID 33961781].
RPL19 interacts with CHMP4B (BioGRID) [PMID 31586073]; CHMP4C (BioGRID) [PMID 31586073]; CIT (BioGRID) [PMID 31586073]; CMAS (BioGRID) [PMID 35271311]; CMTR1 (BioGRID) [PMID 30320910]; COPS5 (IntAct/BioGRID) [PMID 21145461]; COX11 (IntAct/BioGRID) [PMID 21988832]; CRY1 (IntAct) [PMID 23133559]; CTBP1 (IntAct) [PMID 31041561]; CTCF (BioGRID) [PMID 30459231, 33961781, 35271311]; CUL1 (IntAct/BioGRID) [PMID 21145461]; CUL2 (IntAct/BioGRID) [PMID 21145461]; CUL3 (IntAct/BioGRID) [PMID 21145461, 35563538]; CUL4A (IntAct/BioGRID) [PMID 21145461]; CUL5 (IntAct/BioGRID) [PMID 21145461]; CUL7 (BioGRID) [PMID 24711643]; CXCR6 (BioGRID) [PMID 35271311]; CYLD (BioGRID) [PMID 27591049]; DAP3 (BioGRID) [PMID 33961781]; DARS1 (BioGRID) [PMID 35271311]; DAXX (BioGRID) [PMID 33961781]; DCAF1 (BioGRID) [PMID 33961781]; DDRGK1 (BioGRID) [PMID 32807901]; DDX10 (BioGRID) [PMID 33961781]; DDX18 (BioGRID) [PMID 33961781].
RPL19 interacts with DDX21 (BioGRID) [PMID 22939629, 33961781, 35271311]; DDX24 (BioGRID) [PMID 33961781, 35864588]; DDX27 (BioGRID) [PMID 33961781]; DDX31 (BioGRID) [PMID 33961781]; DDX5 (BioGRID) [PMID 22939629]; DDX50 (BioGRID) [PMID 33961781]; DDX54 (BioGRID) [PMID 33961781]; DDX55 (BioGRID) [PMID 33961781]; DDX6 (IntAct/BioGRID) [PMID 26184334, 35271311]; DHX30 (BioGRID) [PMID 35271311]; DHX36 (BioGRID) [PMID 33961781]; DHX57 (BioGRID) [PMID 33961781, 35271311]; DHX8 (BioGRID) [PMID 33961781]; DHX9 (BioGRID) [PMID 35271311]; DKC1 (BioGRID) [PMID 33961781]; DNAJC21 (BioGRID) [PMID 35271311]; DOT1L (BioGRID) [PMID 35850772]; DUX4 (IntAct/BioGRID) [PMID 26816005]; DYRK2 (IntAct) [PMID 32707033]; E4F1 (IntAct/BioGRID) [PMID 28514442, 33961781]; ECE1 (BioGRID) [PMID 22939629]; ECT2 (BioGRID) [PMID 31586073]; EEF2 (BioGRID) [PMID 35271311]; EFTUD2 (BioGRID) [PMID 28515276]; EIF2AK2 (BioGRID) [PMID 33961781].
RPL19 interacts with EIF2S1 (BioGRID) [PMID 35271311]; EIF2S3 (BioGRID) [PMID 35271311]; EIF3A (BioGRID) [PMID 35271311]; EIF3E (IntAct/BioGRID) [PMID 26496610]; EIF3M (BioGRID) [PMID 35271311]; EIF4A1 (BioGRID) [PMID 22939629]; EIF4A3 (IntAct/BioGRID) [PMID 23084401]; EIF4ENIF1 (BioGRID) [PMID 34133714]; EIF4G3 (BioGRID) [PMID 35271311]; ELAVL4 (BioGRID) [PMID 33961781]; EMC9 (BioGRID) [PMID 35271311]; ENY2 (BioGRID) [PMID 35271311]; EPB41L5 (BioGRID) [PMID 33961781]; EPHA1 (IntAct/BioGRID) [PMID 35384245]; ERI1 (BioGRID) [PMID 35271311]; ESR1 (IntAct/BioGRID) [PMID 21182205]; EXOSC5 (BioGRID) [PMID 35271311]; FAM111A (BioGRID) [PMID 33961781]; FANCD2 (BioGRID) [PMID 31180492]; FARS2 (BioGRID) [PMID 33961781]; FAU (IntAct) [PMID 25901680, 29143818]; FBL (IntAct/BioGRID) [PMID 22939629, 29568061]; FBP1 (BioGRID) [PMID 32041737]; FBXW7 (BioGRID) [PMID 33658012]; FGF11 (BioGRID) [PMID 28027390].
RPL19 interacts with FKBP2 (IntAct/BioGRID) [PMID 30021884]; FMNL3 (IntAct/BioGRID) [PMID 30021884]; FOLR1 (BioGRID) [PMID 34185411]; FTSJ3 (BioGRID) [PMID 33961781]; FZR1 (BioGRID) [PMID 33306668]; GABARAP (IntAct) [PMID 20562859]; GABARAPL1 (IntAct) [PMID 20562859]; GABARAPL2 (IntAct) [PMID 20562859]; GABRA1 (BioGRID) [PMID 36030824]; GADD45GIP1 (BioGRID) [PMID 33961781]; GAR1 (BioGRID) [PMID 33961781]; GLE1 (BioGRID) [PMID 33961781]; GLUD1 (BioGRID) [PMID 35271311]; GLYR1 (BioGRID) [PMID 33961781]; GNL1 (BioGRID) [PMID 35271311]; GNL2 (BioGRID) [PMID 33961781]; GNL3 (BioGRID) [PMID 22939629, 35271311]; GRB7 (IntAct/BioGRID) [PMID 31980649]; GSK3A (IntAct/BioGRID) [PMID 27684187, 30824926]; GSPT1 (BioGRID) [PMID 35271311]; GTPBP4 (BioGRID) [PMID 33961781]; GZF1 (BioGRID) [PMID 33961781]; H1-10 (BioGRID) [PMID 35271311]; H1-8 (BioGRID) [PMID 33961781]; H2AC20 (BioGRID) [PMID 33961781].
RPL19 interacts with H2AC21 (BioGRID) [PMID 33961781]; H2AX (IntAct/BioGRID) [PMID 28514442]; H2BC21 (IntAct/BioGRID) [PMID 30021884]; H3C1 (IntAct/BioGRID) [PMID 26527279, 29568061]; H3C10 (IntAct/BioGRID) [PMID 26527279, 29568061]; H3C11 (IntAct/BioGRID) [PMID 26527279, 29568061]; H3C12 (IntAct/BioGRID) [PMID 26527279, 29568061]; H3C2 (IntAct/BioGRID) [PMID 26527279, 29568061]; H3C3 (IntAct/BioGRID) [PMID 26527279, 29568061]; H3C4 (IntAct/BioGRID) [PMID 26527279, 29568061]; H3C6 (IntAct/BioGRID) [PMID 26527279, 29568061]; H3C7 (IntAct/BioGRID) [PMID 26527279, 29568061]; H3C8 (IntAct/BioGRID) [PMID 26527279, 29568061]; H4C1 (BioGRID) [PMID 30804502]; H4C11 (BioGRID) [PMID 30804502]; H4C12 (BioGRID) [PMID 30804502]; H4C13 (BioGRID) [PMID 30804502]; H4C14 (BioGRID) [PMID 30804502]; H4C15 (BioGRID) [PMID 30804502]; H4C16 (BioGRID) [PMID 30804502]; H4C2 (BioGRID) [PMID 30804502]; H4C3 (BioGRID) [PMID 30804502]; H4C4 (BioGRID) [PMID 30804502]; H4C5 (BioGRID) [PMID 30804502]; H4C6 (BioGRID) [PMID 30804502].
RPL19 interacts with H4C8 (BioGRID) [PMID 30804502]; H4C9 (BioGRID) [PMID 30804502]; HDAC6 (BioGRID) [PMID 35676659]; HDGF (IntAct/BioGRID) [PMID 21907836]; HDLBP (BioGRID) [PMID 35271311]; HERC5 (BioGRID) [PMID 33961781]; HEXIM1 (BioGRID) [PMID 29845934]; HMGB1 (IntAct/BioGRID) [PMID 29721183]; HNRNPM (BioGRID) [PMID 22863883, 22939629]; HNRNPU (IntAct/BioGRID) [PMID 22939629, 26496610]; HSPA1A (BioGRID) [PMID 32687490]; HSPA1B (BioGRID) [PMID 32687490]; HSPA7 (BioGRID) [PMID 32687490]; HSPA8 (BioGRID) [PMID 32687490]; HTT (IntAct) [PMID 32814053]; IARS1 (BioGRID) [PMID 35271311]; ICAM1 (BioGRID) [PMID 23463506]; IGF2BP3 (BioGRID) [PMID 35271311]; IGF2R (IntAct/BioGRID) [PMID 30021884]; IGSF8 (BioGRID) [PMID 23463506]; ILF2 (BioGRID) [PMID 22939629]; ILF3 (BioGRID) [PMID 22939629, 35271311]; INO80B (BioGRID) [PMID 28561026]; IPO7 (BioGRID) [PMID 35271311]; ISG20L2 (BioGRID) [PMID 33961781].
RPL19 interacts with ITFG1 (BioGRID) [PMID 25437307]; JUN (IntAct) [PMID 25609649]; KARS1 (BioGRID) [PMID 22863883]; KCNK3 (IntAct) [PMID 36012204]; KCTD10 (BioGRID) [PMID 31280863]; KDR (IntAct) [PMID 31585087]; KIF14 (BioGRID) [PMID 31586073]; KIF20A (BioGRID) [PMID 31586073]; KIF23 (BioGRID) [PMID 31586073]; KIN (BioGRID) [PMID 24140279]; KLF4 (IntAct/BioGRID) [PMID 35140242]; KNOP1 (BioGRID) [PMID 33961781]; KRI1 (BioGRID) [PMID 33961781]; KRR1 (BioGRID) [PMID 33961781]; KTN1 (BioGRID) [PMID 35271311]; L1TD1 (IntAct) [PMID 25702638]; LARP1B (BioGRID) [PMID 33961781]; LARP7 (BioGRID) [PMID 29845934, 33961781]; LRRC59 (BioGRID) [PMID 32788342]; LRRK2 (IntAct) [PMID 24725412, 31046837]; LSG1 (BioGRID) [PMID 35271311]; LTV1 (BioGRID) [PMID 33961781]; LUC7L2 (BioGRID) [PMID 22939629]; MAGEB2 (BioGRID) [PMID 33961781, 35271311]; MAGOH (IntAct/BioGRID) [PMID 23084401].
RPL19 interacts with MAK16 (BioGRID) [PMID 33961781]; MALSU1 (BioGRID) [PMID 33961781]; MAP2K3 (BioGRID) [PMID 27684187]; MAP3K14 (IntAct/BioGRID) [PMID 31980649]; MAP7D1 (BioGRID) [PMID 33961781]; MAPT (IntAct) [PMID 26269332, 35063084]; MAX (BIND) [PMID 12808131]; MEN1 (BioGRID) [PMID 35850772]; MEPCE (BioGRID) [PMID 29845934]; METAP2 (BioGRID) [PMID 35271311]; METTL14 (IntAct/BioGRID) [PMID 29507755]; METTL17 (BioGRID) [PMID 33961781]; MICALL2 (BioGRID) [PMID 36307841]; MKI67 (IntAct/BioGRID) [PMID 26949251]; MOSPD2 (IntAct) [PMID 29858488]; MPHOSPH10 (BioGRID) [PMID 33961781]; MRPL1 (BioGRID) [PMID 33961781]; MRPL10 (BioGRID) [PMID 33961781]; MRPL11 (BioGRID) [PMID 33961781]; MRPL12 (BioGRID) [PMID 22939629]; MRPL13 (BioGRID) [PMID 33961781]; MRPL15 (BioGRID) [PMID 33961781]; MRPL16 (BioGRID) [PMID 33961781]; MRPL17 (BioGRID) [PMID 33961781]; MRPL18 (BioGRID) [PMID 33961781].
RPL19 interacts with MRPL2 (BioGRID) [PMID 33961781]; MRPL20 (BioGRID) [PMID 33961781]; MRPL21 (BioGRID) [PMID 33961781]; MRPL22 (BioGRID) [PMID 33961781]; MRPL23 (BioGRID) [PMID 33961781]; MRPL24 (BioGRID) [PMID 33961781]; MRPL27 (BioGRID) [PMID 33961781]; MRPL28 (BioGRID) [PMID 33961781]; MRPL3 (BioGRID) [PMID 33961781]; MRPL30 (BioGRID) [PMID 33961781]; MRPL32 (BioGRID) [PMID 33961781]; MRPL34 (BioGRID) [PMID 33961781]; MRPL35 (BioGRID) [PMID 33961781]; MRPL37 (BioGRID) [PMID 33961781]; MRPL38 (BioGRID) [PMID 33961781]; MRPL39 (BioGRID) [PMID 33961781]; MRPL4 (BioGRID) [PMID 33961781]; MRPL40 (BioGRID) [PMID 33961781]; MRPL41 (BioGRID) [PMID 33961781]; MRPL42 (BioGRID) [PMID 33961781]; MRPL43 (BioGRID) [PMID 33961781]; MRPL44 (BioGRID) [PMID 33961781]; MRPL45 (BioGRID) [PMID 33961781]; MRPL46 (BioGRID) [PMID 33961781]; MRPL47 (BioGRID) [PMID 33961781].
RPL19 interacts with MRPL48 (BioGRID) [PMID 33961781]; MRPL49 (BioGRID) [PMID 33961781]; MRPL50 (BioGRID) [PMID 33961781]; MRPL51 (BioGRID) [PMID 33961781]; MRPL52 (BioGRID) [PMID 33961781]; MRPL55 (BioGRID) [PMID 33961781]; MRPL57 (BioGRID) [PMID 33961781]; MRPL58 (BioGRID) [PMID 33961781]; MRPL9 (BioGRID) [PMID 33961781]; MRPS10 (BioGRID) [PMID 33961781]; MRPS11 (BioGRID) [PMID 33961781]; MRPS14 (BioGRID) [PMID 33961781]; MRPS15 (BioGRID) [PMID 33961781]; MRPS17 (BioGRID) [PMID 33961781]; MRPS18C (BioGRID) [PMID 33961781]; MRPS25 (BioGRID) [PMID 33961781]; MRPS26 (BioGRID) [PMID 33961781]; MRPS30 (BioGRID) [PMID 33961781]; MRPS35 (BioGRID) [PMID 33961781]; MRPS5 (BioGRID) [PMID 33961781]; MRPS7 (BioGRID) [PMID 33961781]; MRPS9 (BioGRID) [PMID 33961781]; MST1R (IntAct/BioGRID) [PMID 35384245]; MTDH (BioGRID) [PMID 35271311]; MTERF3 (BioGRID) [PMID 33961781].
RPL19 interacts with MTF1 (BioGRID) [PMID 28416769]; MYC (BIND/BioGRID) [PMID 12808131, 29467282, 35013218, 36424410]; MYCN (BioGRID) [PMID 35013218]; NAA40 (BioGRID) [PMID 33916271]; NAP1L1 (BioGRID) [PMID 35271311]; NAT10 (BioGRID) [PMID 33961781]; NCAPH (BioGRID) [PMID 35271311]; NCL (BioGRID) [PMID 22939629, 27049334, 35271311]; NCLN (BioGRID) [PMID 35271311]; NDN (BioGRID) [PMID 32529326]; NEDD8 (IntAct/BioGRID) [PMID 21145461]; NEMF (BioGRID) [PMID 35271311]; NGDN (BioGRID) [PMID 33961781]; NIFK (BioGRID) [PMID 22939629, 33961781]; NINL (BioGRID) [PMID 28718761]; NISCH (IntAct/BioGRID) [PMID 30021884]; NKRF (BioGRID) [PMID 33961781, 35271311]; NLRP7 (BioGRID) [PMID 33838681]; NMT1 (BioGRID) [PMID 22863883]; NOA1 (BioGRID) [PMID 33961781]; NOC2L (BioGRID) [PMID 33961781]; NOC3L (BioGRID) [PMID 33961781]; NOC4L (BioGRID) [PMID 33961781]; NOL10 (BioGRID) [PMID 33961781]; NOL12 (BioGRID) [PMID 33961781].
RPL19 interacts with NOLC1 (BioGRID) [PMID 22939629]; NOP16 (BioGRID) [PMID 33961781]; NOP2 (BioGRID) [PMID 22939629]; NOP53 (BioGRID) [PMID 33961781]; NOP56 (BioGRID) [PMID 22939629]; NOP58 (BioGRID) [PMID 22939629]; NPM1 (IntAct/BioGRID) [PMID 26496610, 33961781]; NPM3 (BioGRID) [PMID 33961781]; NR2C2 (BioGRID) [PMID 30463901]; NSA2 (BioGRID) [PMID 33961781]; NSD2 (BioGRID) [PMID 33961781]; NTRK1 (BioGRID) [PMID 25921289]; NUDCD2 (BioGRID) [PMID 32665550]; NUFIP2 (BioGRID) [PMID 35271311]; NUP214 (BioGRID) [PMID 22939629]; OASL (BioGRID) [PMID 33961781]; OBSL1 (BioGRID) [PMID 24711643]; OPTN (BioGRID) [PMID 33545068]; OTUD6B (BioGRID) [PMID 36059274]; PA2G4 (IntAct/BioGRID) [PMID 32034140, 33479117, 35271311]; PABPC1 (BioGRID) [PMID 35271311]; PABPC4L (BioGRID) [PMID 33961781]; PAGE4 (BioGRID) [PMID 32698014]; PAK1IP1 (BioGRID) [PMID 33961781]; PAK4 (IntAct) [PMID 29100370].
RPL19 interacts with PAN2 (BioGRID) [PMID 23398456]; PARP1 (BioGRID) [PMID 24140708]; PCBP1 (BioGRID) [PMID 27684187]; PCNA (IntAct) [PMID 26030842]; PDZD8 (BioGRID) [PMID 35271311]; PHB1 (BioGRID) [PMID 27025967]; PIH1D1 (BioGRID) [PMID 28515276]; PINK1 (BioGRID) [PMID 31300519]; PLEKHA4 (BioGRID) [PMID 31091453]; POP1 (BioGRID) [PMID 33961781]; PPAN (BioGRID) [PMID 33961781]; PPP1CC (BioGRID) [PMID 30344098]; PPP2R2B (IntAct) [PMID 19156129]; PRC1 (BioGRID) [PMID 31586073]; PRDM15 (BioGRID) [PMID 33961781]; PRKN (BioGRID) [PMID 32929329, 35256949, 35509820]; PRKRA (BioGRID) [PMID 33961781, 35271311]; PRP4K (BioGRID) [PMID 33961781]; PRPF8 (BioGRID) [PMID 28515276]; PRPSAP2 (BioGRID) [PMID 35271311]; PRR3 (BioGRID) [PMID 33961781]; PRRC2A (BioGRID) [PMID 35271311]; PSPC1 (BioGRID) [PMID 35271311]; PTCD3 (BioGRID) [PMID 33961781]; PTGES3 (BioGRID) [PMID 22939629].
RPL19 interacts with PTPN21 (BioGRID) [PMID 28675297]; PTPN6 (IntAct/BioGRID) [PMID 31980649]; PURA (BioGRID) [PMID 33961781]; PXN (BIND) [PMID 15163412]; PYHIN1 (BioGRID) [PMID 28077445]; QARS1 (BioGRID) [PMID 22863883]; RACK1 (IntAct/BioGRID) [PMID 22939629, 25901680, 29143818, 35271311]; RARA (BioGRID) [PMID 26496610, 33961781]; RBM19 (BioGRID) [PMID 33961781]; RBM28 (BioGRID) [PMID 33961781, 35271311]; RBM34 (BioGRID) [PMID 33961781]; RBM39 (BioGRID) [PMID 28302793, 33961781]; RBM5 (BioGRID) [PMID 33961781]; RBM8A (BioGRID) [PMID 35271311]; RBX1 (BioGRID) [PMID 30349055]; RC3H1 (BioGRID) [PMID 30209976]; RC3H2 (BioGRID) [PMID 30209976]; RCHY1 (BioGRID) [PMID 34091597]; RECQL4 (BioGRID) [PMID 29229926, 34921745]; REST (BioGRID) [PMID 27976729]; REXO4 (BioGRID) [PMID 33961781]; RIN3 (IntAct/BioGRID) [PMID 32552912]; RIOK1 (BioGRID) [PMID 21081503]; RIOX2 (BioGRID) [PMID 33961781]; RNF113A (BioGRID) [PMID 35819319].
RPL19 interacts with RNF2 (BioGRID) [PMID 24457600]; RNF4 (BioGRID) [PMID 29180619]; RNF8 (BioGRID) [PMID 35831895]; RPA1 (BioGRID) [PMID 24332808]; RPA2 (BioGRID) [PMID 24332808]; RPA3 (BioGRID) [PMID 24332808]; RPL10 (IntAct/BioGRID) [PMID 22939629, 26344197, 26496610, 35271311]; RPL10A (IntAct/BioGRID) [PMID 22939629, 25901680, 26344197, 29143818, 35271311]; RPL10L (IntAct/BioGRID) [PMID 22939629, 25901680, 29143818, 33479117]; RPL11 (IntAct/BioGRID) [PMID 22939629, 25901680, 26344197, 29143818, 33479117, 35271311]; RPL12 (BioGRID) [PMID 22939629, 26344197]; RPL13 (IntAct/BioGRID) [PMID 22863883, 22939629, 25901680, 26344197, 29143818, 33479117 and 2 more]; RPL13A (IntAct/BioGRID) [PMID 25901680, 26344197, 29143818, 33479117, 33961781, 35271311]; RPL14 (IntAct/BioGRID) [PMID 22939629, 25901680, 26344197, 29143818, 33479117, 35271311]; RPL15 (IntAct/BioGRID) [PMID 22939629, 25901680, 26344197, 29143818, 33479117]; RPL17 (IntAct/BioGRID) [PMID 22939629, 25901680, 26344197, 29143818, 33479117, 33961781]; RPL18 (IntAct/BioGRID) [PMID 22939629, 25901680, 26344197, 29143818, 33479117, 35271311]; RPL18A (IntAct/BioGRID) [PMID 22939629, 25901680, 26344197, 29143818, 33479117]; RPL21 (IntAct/BioGRID) [PMID 22939629, 25901680, 26344197, 29143818, 33479117, 35271311]; RPL22 (IntAct/BioGRID) [PMID 22939629, 25901680, 26344197, 29143818, 33479117, 35271311]; RPL23 (IntAct/BioGRID) [PMID 22939629, 25901680, 26344197, 29143818]; RPL23A (IntAct/BioGRID) [PMID 22863883, 22939629, 25901680, 26344197, 29143818, 32034140 and 2 more]; RPL24 (IntAct/BioGRID) [PMID 22939629, 25901680, 26344197, 29143818, 33479117, 35271311]; RPL26 (IntAct/BioGRID) [PMID 25901680, 26344197, 29143818, 32034140, 33479117, 33961781]; RPL26L1 (BioGRID) [PMID 33961781, 35271311].
RPL19 interacts with RPL27 (IntAct/BioGRID) [PMID 22863883, 22939629, 25901680, 26344197, 29143818, 33479117 and 1 more]; RPL27A (IntAct/BioGRID) [PMID 22939629, 25901680, 26344197, 29143818, 33479117, 35271311]; RPL28 (IntAct/BioGRID) [PMID 25901680, 26344197, 28514442, 29143818, 33479117, 35271311]; RPL29 (IntAct) [PMID 25901680, 29143818, 33479117]; RPL3 (IntAct/BioGRID) [PMID 22939629, 25901680, 26344197, 29143818, 33479117, 35271311]; RPL30 (IntAct/BioGRID) [PMID 22939629, 25901680, 26344197, 29143818, 33479117]; RPL31 (IntAct/BioGRID) [PMID 22939629, 25901680, 26344197, 29143818, 33961781, 35271311]; RPL32 (IntAct/BioGRID) [PMID 22939629, 25901680, 26344197, 29143818, 33479117, 33961781 and 1 more]; RPL34 (IntAct/BioGRID) [PMID 25901680, 26344197, 29143818, 33479117, 35271311]; RPL35 (IntAct/BioGRID) [PMID 25901680, 26344197, 29143818, 32034140, 33479117, 35271311]; RPL35A (IntAct/BioGRID) [PMID 25901680, 26344197, 29143818, 33479117]; RPL36 (IntAct/BioGRID) [PMID 22939629, 25901680, 26344197, 29143818, 33479117, 35271311]; RPL36A (IntAct) [PMID 25901680, 29143818, 33479117]; RPL36AL (BioGRID) [PMID 33961781]; RPL37 (IntAct) [PMID 25901680, 29143818, 33479117]; RPL37A (IntAct/BioGRID) [PMID 22939629, 25901680, 26344197, 29143818, 33479117]; RPL38 (IntAct/BioGRID) [PMID 25901680, 26344197, 29143818, 32034140, 33479117, 35271311]; RPL39 (IntAct/BioGRID) [PMID 25901680, 29143818, 33479117, 35271311]; RPL3L (BioGRID) [PMID 26344197]; RPL4 (IntAct/BioGRID) [PMID 22939629, 25901680, 26344197, 29143818, 33479117, 35271311]; RPL41 (IntAct) [PMID 25901680, 29143818]; RPL5 (IntAct/BioGRID) [PMID 22939629, 25901680, 26344197, 29143818, 33479117, 35271311]; RPL6 (IntAct/BioGRID) [PMID 22939629, 25901680, 26344197, 29143818, 33479117, 35271311]; RPL7 (IntAct/BioGRID) [PMID 22939629, 25901680, 26344197, 29143818, 33479117]; RPL7A (IntAct/BioGRID) [PMID 22939629, 25901680, 26344197, 29143818, 33479117].